# ZHX2 (zinc fingers and homeoboxes 2)

Organism: Homo sapiens
Source: ChEA3 tissue library, pancreas
Content: genes co-expressed with the factor in samples of this tissue

Co-expressed genes (300):
UBE2H KLF3 CTNND1 MAML2 FAM110C NFKB1 PTPRK TTC9 ZSWIM6 FAM107B PTGFRN PIK3AP1 CD2AP RALGAPA2 PARD3 MOB3B DLG3 STK24 RP5-862P8.2 RAB5B FOXO3 MGAT5 TC2N MYZAP ERAP1
SLC4A4 CDH1 MAP4K4 RAPGEF5 TJP2 COBLL1 KIAA1671 GALNT3 ATP1A1 DOCK9 TACC1 SEL1L3 ZNF704 NEDD9 ESRP1 AMOTL1 CTTNBP2NL ABHD4 ATP8B1 DUSP16 EIF4EBP2 ELF1 DSG2 PTP4A1 GPRC5B
GAREM1 SERPINA5 SH3RF1 CCDC6 PSEN1 SIPA1L1 GAB1 TJP1 TNIP1 TAB3 TNFAIP3 CTDSP2 PDGFD ATP13A4 RNF19A RPS6KA2 FHIP1A RAPGEF2 POF1B BDKRB2 TCIM EHF RALGPS2 ADAMTS1 MYO5B
FBXO34 CILK1 LNX1 TNFAIP1 TBC1D22B B4GALT5 PTPN21 SDC4 CDS1 PLSCR1 RAB11FIP1 ATP11A VTCN1 SLAIN1 SERPING1 SLFN5 CGNL1 PARP4 BICC1 PWWP3B CDK14 TMEM87B PAQR5 CLINT1 NCOA7
LGR4 ETV3 NR5A2 PROSER1 MCL1 SLC44A3 FNDC3B TGFA GATM HIF1A CREB1 TRIB1 CTCF ERP27 SERPINA4 RBM47 SATB1 SERPINB1 GIPC2 CLDN1 WWP1 ERN1 AFF1 FAM117B TNIK
ANXA4 JOSD1 LRCH1 INSIG2 NTN4 PFKFB3 DYRK2 EXOC6B SH3D19 SUSD6 MFHAS1 PACSIN2 KIAA1217 SESTD1 TNFSF10 GRHL2 ZFYVE1 WDR48 TCF12 BRPF3 NCOA2 MTUS1 FYCO1 DIAPH1 PICALM
GLIS3 SHROOM2 SEC24B TNFRSF21 FCHO2 ZNF592 C3 BMPR2 CASK RNF122 TES HNF1B GCOM1 ABI1 BEND7 COBL TLR1 NFIL3 IFNAR1 LITAF NFKBIZ PTPRM PLSCR4 MAP3K1 SAV1
CEMIP2 CFTR ITGB6 EXT1 PGCKA1 SLC35D2 TLR3 NIPAL2 GOLPH3L SPATA13 SP1 FLT3 PPP1R3B SLC28A3 CCDC93 BTBD7 PDLIM5 VNN2 CASP4 CA12 RHOU PPP2R3A ALAD BACE2 TP53INP2
ATF7 CPM KITLG BNIP5 TMTC2 MYO1B B4GALT1 CARMIL1 SOS1 DCDC2 OSBP DTX3L TNFSF11 SLC34A2 CHMP7 GRB10 ARFGEF1 TAB2 RAB6A NRIP1 ERLIN2 CBLB KAT6A MAGI1 ARNT
RP11-544M22.13 AKAP7 UGT2A3 RP11-95M15.2 SPTBN1 FYN NFYA NRP1 PDE3A STEAP4 ANXA3 CPA2 SLC40A1 PRMT2IP DEFB1 MPP7 ANK3 SEC24A EIF4E3 PIP5K1B F11R TPM4 CD24 SPINK1 CNN3
NEO1 YPEL2 SLC41A2 TMCC1 MAL2 STK39 NBR1 DUSP4 KIF1B TP53BP2 TMEM184C ST6GAL1 PPP4R3A MARF1 BCL6 FNDC4 MAP7 BIVM-ERCC5 LAMC1 CREBBP ACVR1B ELOVL6 ACVR1 SERPINA3 CASP7
HNRNPUL2-BSCL2 MMAA STAU1 AFDN SPINT1 DSC2 OPN3 GBP3 CAB39 ALDH3A2 HIPK2 PDPK1 HIPK1 ATP2B4 LRG1 CFB CDC50B ZDHHC5 CASC3 DLST ARSH FOXO4 RALGAPB CARD6 SERPINA1
